Organism: Homo sapiens
Source: Harmonizome dataset GO Cellular Component Annotations 2023
Set type: cellular component
Association: gene-cellular component associations from curated gene annotations
Measurement: association by literature curation

Genes (6):
GTF3C1, GTF3C2, GTF3C3, GTF3C4, GTF3C5, GTF3C6

Gene set: transcription factor TFIIIC complex
A heterotrimeric transcription factor complex that is involved in regulating transcription from RNA polymerase III (Pol III) promoters. TFIIIC contains three conserved subunits that associate with the proximal Pol III promoter element, and additional subunits that associate with sequence elements downstream of the promoter and are more diverged among species. It also functions as a boundary element to partition genome content into distinct domains outside Pol III promoter regions. (Gene Ontology, GO_0000127)
Link: http://amigo.geneontology.org/amigo/term/GO:0000127
